15q25 copy number variation
Homo sapiens, Harmonizome dataset WikiPathways Pathways 2024

Link: https://www.wikipathways.org/pathways/WP5408.html
Set type: pathway
Association: protein-pathway associations from curated pathways
Measurement: association by literature curation

Genes (45):
- WHAMM (WASP homolog associated with actin, golgi membranes and microtubules)
- HOMER2 (homer scaffold protein 2)
- RYR1 (ryanodine receptor 1)
- ADAMTSL3 (ADAMTS like 3)
- AP3M2 (adaptor related protein complex 3 subunit mu 2)
- RAF1 (Raf-1 proto-oncogene, serine/threonine kinase)
- NMBR (neuromedin B receptor)
- GRM5 (glutamate metabotropic receptor 5)
- RNMT (RNA guanine-7 methyltransferase)
- SLC2A1 (solute carrier family 2 member 1)
- NMB (neuromedin B)
- AP3S1 (adaptor related protein complex 3 subunit sigma 1)
- WDR73 (WD repeat domain 73)
- AP3D1 (adaptor related protein complex 3 subunit delta 1)
- SPCS1 (signal peptidase complex subunit 1)
- CPEB1 (cytoplasmic polyadenylation element binding protein 1)
- AP3B2 (adaptor related protein complex 3 subunit beta 2)
- ZNF592 (zinc finger protein 592)
- EGF (epidermal growth factor)
- SYNJ1 (synaptojanin 1)
- SPCS3 (signal peptidase complex subunit 3)
- SLC28A1 (solute carrier family 28 member 1)
- DNM3 (dynamin 3)
- TM6SF1 (transmembrane 6 superfamily member 1)
- SEC11A (SEC11 homolog A, signal peptidase complex subunit)
- SPCS2 (signal peptidase complex subunit 2)
- RYR2 (ryanodine receptor 2)
- AGAP2 (ArfGAP with GTPase domain, ankyrin repeat and PH domain 2)
- FSD2 (fibronectin type III and SPRY domain containing 2)
- GOLGA6L4 (golgin A6 family like 4)
- RAMAC (RNA guanine-7 methyltransferase activating subunit)
- GRM1 (glutamate metabotropic receptor 1)
- PDE8A (phosphodiesterase 8A)
- C15orf40 (chromosome 15 open reading frame 40)
- SHANK1 (SH3 and multiple ankyrin repeat domains 1)
- ITPR1 (inositol 1,4,5-trisphosphate receptor type 1)
- BNC1 (basonuclin zinc finger protein 1)
- TENT4B (terminal nucleotidyltransferase 4B)
- HTT (huntingtin)
- SHANK3 (SH3 and multiple ankyrin repeat domains 3)
- BTBD1 (BTB domain containing 1)
- ALPK3 (alpha kinase 3)
- TOP1 (DNA topoisomerase I)
- ZSCAN2 (zinc finger and SCAN domain containing 2)
- SH3GL3 (SH3 domain containing GRB2 like 3, endophilin A3)
